# PMC5955399-oncotarget-09-23274-s006.xlsx-cluster 3 up-Translation Elongation Pathway P 3 4E-11

Organism: Homo sapiens
Source: Enrichr library Rummagene signatures
Set type: gene sets mined from supplementary tables of open-access papers
Resource: https://rummagene.com/

Labelled up (15):
- EEF1B2 (eukaryotic translation elongation factor 1 beta 2)
- RPL19 (ribosomal protein L19)
- RPL30 (ribosomal protein L30)
- RPL32 (ribosomal protein L32)
- RPL39 (ribosomal protein L39)
- RPL8 (ribosomal protein L8)
- RPLP1 (ribosomal protein lateral stalk subunit P1)
- RPLP2 (ribosomal protein lateral stalk subunit P2)
- RPS15 (ribosomal protein S15)
- RPS19 (ribosomal protein S19)
- RPS2 (ribosomal protein S2)
- RPS21 (ribosomal protein S21)
- RPS24 (ribosomal protein S24)
- RPS29 (ribosomal protein S29)
- UBA52 (ubiquitin A-52 residue ribosomal protein fusion product 1)

Study: PMC5955399
